Organism: Homo sapiens
Source: DGIdb

Targets (4):
- AR (androgen receptor): DTC
- RXRA (retinoid X receptor alpha): DTC
- PPARG (peroxisome proliferator activated receptor gamma): DTC
- TP53 (tumor protein p53): DTC

Compound: CHLORFENAPYR
